Organism: Homo sapiens
Source: miEAA, miRTarBase mature

microRNAs (14):
- hsa-miR-22-3p
- hsa-miR-30b-5p
- hsa-miR-3116
- hsa-miR-3190-5p
- hsa-miR-320a-3p
- hsa-miR-378a-5p
- hsa-miR-3926
- hsa-miR-4803
- hsa-miR-548s
- hsa-miR-6079
- hsa-miR-661
- hsa-miR-671-5p
- hsa-miR-6828-5p
- hsa-miR-6882-3p

microRNA set: ZNF646
